ILF2P2
Homo sapiens, miEAA, NPInter mature

microRNAs (2):
hsa-miR-296-3p, hsa-miR-219a-5p
